regulation of protein polymerization (GO:0032271)
Caenorhabditis elegans, WormEnrichr library GO Biological Process GeneRIF Predicted zscore

Set type: genes predicted for the term from their co-expression with genes already linked to it

Genes (200):
ced-11, ZK287.1, rpm-1, unc-70, miz-1, bet-2, C05E11.3, daf-19, elks-1, unc-5, sor-1, syd-2, efn-4, slo-1, nsy-1, clec-78, ftt-2, dip-2, unc-51, B0198.3, ajm-1, mig-15, ncam-1, gap-2, epn-1,
cdh-1, lrch-1, F53B3.5, nlr-1, ttyh-1, hbl-1, F46H5.4, mec-8, lin-17, lam-2, lin-59, atf-6, C52B9.8, lgl-1, ttbk-7, syg-2, ceh-58, unc-33, dex-1, zfh-2, mab-20, chts-1, spc-1, T09B4.5, mig-38,
syd-9, cst-1, Y39G10AR.11, nab-1, lrk-1, grdn-1, ina-1, cutl-28, dpy-21, hsp-3, mbk-1, attf-4, nhr-49, igcm-3, vab-3, D2005.6, atf-2, ncx-3, K09F5.6, Y75B8A.6, lron-11, ebax-1, syg-1, dys-1, noah-2,
sup-26, pha-4, rga-9, dyf-7, dhs-27, csk-1, W03G11.4, hmp-1, set-16, scd-1, frm-5.1, afd-1, osg-1, rig-1, dlg-1, cey-1, R04E5.8, aex-3, dep-1, cdh-9, rgl-1, ptp-1, W01C8.5, F33G12.6, let-526,
zoo-1, C46C2.2, hmr-1, tol-1, daf-3, ldb-1, dgn-1, Y64G10A.7, sec-16A.2, cbp-1, cdh-4, ptp-3, egl-27, apa-2, klc-2, ddr-1, kal-1, pat-3, toca-1, unc-84, R03H10.2, col-121, gogo-1, fmil-1, myrf-2,
dpy-27, magi-1, gei-4, skr-21, dpy-23, ifa-3, vav-1, jmjd-3.1, egl-46, hst-3.2, sma-9, grk-1, alg-1, F52G3.1, gpb-1, aat-3, unc-53, max-1, F14B4.1, somi-1, F20C5.6, igcm-1, arrd-25, coh-1, src-1,
sdn-1, vab-1, cnt-2, mig-10, snf-1, toe-4, sax-3, plx-2, sma-1, baz-2, jac-1, sup-37, hlb-1, shn-1, zag-1, R09E10.5, F11D5.1, mbk-2, fmi-1, ten-1, crb-1, C06B8.7, abl-1, unc-83, zfp-1,
rsf-1, cdh-3, rga-2, sup-12, ddr-2, dpy-17, gei-8, rho-1, madd-2, chd-7, unc-44, chd-3, cam-1, tag-278, fln-2, egl-30, hpk-1, ephx-1, pkn-1, F47G4.4, bed-2, tln-1, set-19, ceh-20, F10G8.8
